# abnormal renal tubule epithelial cell primary cilium morphology

Organism: Mus musculus (genes given as human orthologs)
Source: Harmonizome dataset MPO Gene-Phenotype Associations
Set type: phenotype
Association: gene-phenotype associations from phenotyping studies of knockout mice
Measurement: association by various assays depending on phenotype

any structural anomaly of the single non-motile cilium of a renal tubule epithelial cell that projects into the luminal space of the tubules where it is thought to act as a flow sensor (Mammalian Phenotype Ontology, MP_0011066)

Genes (11):
- INPP5E (inositol polyphosphate-5-phosphatase E)
- GLIS3 (GLIS family zinc finger 3)
- BBS4 (Bardet-Biedl syndrome 4)
- WWTR1 (WW domain containing transcription regulator 1)
- MKS1 (MKS transition zone complex subunit 1)
- PKHD1 (PKHD1 ciliary IPT domain containing fibrocystin/polyductin)
- NPHP3 (nephrocystin 3)
- B9D1 (B9 domain containing 1)
- TMEM67 (transmembrane protein 67)
- ALMS1 (ALMS1 centrosome and basal body associated protein)
- IFT88 (intraflagellar transport 88)

Link: http://www.informatics.jax.org/searches/Phat.cgi?id=MP:0011066
